Organism: Xenopus laevis
Source: Gene Ontology annotations
Aspect: cellular component
Evidence codes: IEA electronic annotation

Genes annotated directly (1):
- zwilch.S (zwilch kinetochore protein S homeolog): part of, IEA

GO term: RZZ complex
A kinetochore component required for both meiotic and mitotic spindle assembly checkpoints.
Identifier: GO:1990423
Synonyms: Rod-Zwilch-Zw10 complex
Parent terms: is a protein-containing complex; part of kinetochore
